# 2H-1-Benzopyran-2-one, 7-[(3,7-dimethyl-2,6-octadienyl)oxy]- CTD 00003446

Organism: Homo sapiens
Source: Enrichr library DSigDB
Set type: genes related to a drug: targets, kinase assay hits, perturbation signatures and literature links
Resource: http://tanlab.ucdenver.edu/DSigDB/DSigDBv1.0/

Genes (24):
CCNA2, CCNB2, CDC45, CDK1, CDKN2B, CDKN2C, CHEK1, CHEK2, CYP1A1, DDIT3, DUSP1, E2F1, E2F2, GADD45A, HSD17B10, JUN, KCNK3, KCNK9, KIF20B, MCM3, MCM6, PTGS2, UHRF1, VEGFA
